Organism: Homo sapiens
Source: DISEASES (Jensen lab), knowledge channel; confidence from 1 to 5

Genes annotated directly: confidence 4, UniProtKB-KW (8):
- EPB41 (erythrocyte membrane protein band 4.1)
- SPTB (spectrin beta, erythrocytic)
- KCNE5 (potassium voltage-gated channel subfamily E regulatory subunit 5)
- SPTA1 (spectrin alpha, erythrocytic 1)
- ACSL4 (acyl-CoA synthetase long chain family member 4)
- AMMECR1 (AMMECR nuclear protein 1)
- SLC4A1 (solute carrier family 4 member 1 (Diego blood group))
- ANK1 (ankyrin 1)

Term: ICD10:D581
